axonemal microtubule
Drosophila melanogaster, Gene Ontology annotations

A microtubule in the axoneme of a eukaryotic cilium or flagellum; an axoneme contains nine modified doublet microtubules, which may or may not surround a pair of single microtubules.

Identifier: GO:0005879
Parent terms: is a cytoplasmic microtubule; part of axoneme
Aspect: cellular component
Evidence codes: IBA biological aspect of ancestor; IEA electronic annotation; ISS sequence or structural similarity

Genes annotated directly (3):
- Bug22 (Basal body up regulated gene 22): is active in, IBA | located in, ISS
- CG34107 (uncharacterized protein): located in, IEA
- Ttc30 (Tetratricopeptide repeat domain 30): is active in, IBA | located in, ISS; IEA

Genes annotated directly: is active in, IBA (11):
- CG42699 (uncharacterized protein)
- nmdyn-D7 (nmdyn-D7)
- Efhc1.2 (EF-hand domain containing 1.2)
- CG33490 (uncharacterized protein)
- CG17118 (uncharacterized protein)
- CG33489 (uncharacterized protein)
- CG32086 (uncharacterized protein)
- Sdb (SAXO downstream of blistered)
- Efhc1.1 (EF-hand domain containing 1.1)
- CG16984 (uncharacterized protein)
- CG7131 (uncharacterized protein)
